# premature graying of hair

Organism: Homo sapiens
Source: Harmonizome dataset HPO Gene-Disease Associations
Set type: phenotype
Association: gene-phenotype associations by mapping disease genes to disease phenotypes
Measurement: association by data aggregation

Development of gray hair at a younger than normal age. (Human Phenotype Ontology, HP_0002216)

Genes (23):
- NOP10 (NOP10 ribonucleoprotein)
- RAB27A (RAB27A, member RAS oncogene family)
- NHP2 (NHP2 ribonucleoprotein)
- SOX10 (SRY-box transcription factor 10)
- TINF2 (TERF1 interacting nuclear factor 2)
- USB1 (U6 snRNA biogenesis phosphodiesterase 1)
- PTPN22 (protein tyrosine phosphatase non-receptor type 22)
- RTEL1 (regulator of telomere elongation helicase 1)
- CTC1 (CST telomere replication complex component 1)
- ATM (ATM serine/threonine kinase)
- RECQL4 (RecQ like helicase 4)
- TERC (telomerase RNA component)
- DKC1 (dyskerin pseudouridine synthase 1)
- PAX3 (paired box 3)
- TFAP2A (transcription factor AP-2 alpha)
- WRAP53 (WD repeat containing antisense to TP53)
- TERT (telomerase reverse transcriptase)
- SNAI2 (snail family transcriptional repressor 2)
- EDNRB (endothelin receptor type B)
- EDN3 (endothelin 3)
- MYO5A (myosin VA)
- MTAP (methylthioadenosine phosphorylase)
- MITF (melanocyte inducing transcription factor)

Link: http://compbio.charite.de/hpoweb/showterm?id=HP:0002216
